juvenile-onset Parkinson's disease
Danio rerio, Alliance of Genome Resources disease annotations

An early-onset Parkinson's disease that is characterized by onset of motor symptoms prior to 21 years of age.

Identifier: DOID:0060893
Synonyms: juvenile-onset Parkinson disease
Parent terms: is a early-onset Parkinson's disease
Evidence codes: IEA electronic annotation

Associated genes (2):
- atp13a2 (ATPase cation transporting 13A2): implicated via orthology, IEA based on YPK9 (Sce)
- atp13a3 (ATPase 13A3): implicated via orthology, IEA based on YPK9 (Sce)
